Organism: Homo sapiens
Source: Harmonizome dataset DepMap CRISPR Gene Dependency
Set type: cell line
Association: gene-cell line associations by sensitivity of cell line to gene knockdown
Measurement: relative cell proliferation

Genes (537):
MID1IP1, SCYL2, KIAA0513, RCBTB1, CALB1, PAPPA2, CELA2B, COQ8A, TAS2R40, PDZD2, ERP27, E2F8, COL15A1, GPRC5D, OR2D2, PKP1, R3HCC1, DIPK2B, OBI1, CCDC127, TUB, ADCY4, HRCT1, HECA, NUTM1,
SLC14A2, CAMK2D, TUBB2A, IFNA6, PLOD1, TSSC4, CHLSN, RIPOR1, GP9, NFKBIL1, CMTM4, CLHC1, ASB13, BHLHA15, TMEM221, RAB3B, TAPBPL, GOLIM4, PPM1M, CCDC120, EPOR, MLH1, CD27, IMPA2, TMPRSS9,
GPR155, CLMN, TUBB6, AGMAT, BOD1, TNNC1, POPDC1, YIPF2, DNPH1, WDR45, SH3PXD2A, SUSD4, COMMD1, SEMA5B, SDR42E1, ADGRG7, LIN28A, AQP3, UPB1, TMEM215, DOK3, CNNM3, KLHL18, PPP3R2, RNASEH2B,
ATAD3B, TRPT1, ACTL7A, TMEM17, GABRR2, HOXA5, CPT1A, ZBED3, STAP1, IQCF3, RBFOX3, RNF122, SETD6, PLIN5, RBP4, PPP1R26, CARTPT, ATP6V1E2, RAD54B, PIMREG, RNF183, ZFP30, GPR83, GPR27, ACSM4,
F2, NAA40, ARGFX, SRXN1, PPDPFL, RSAD2, ZNF780A, ZNF443, SH3BGR, CCSER1, CD5, FEV, TM4SF5, OR1F1, ABLIM2, KRT24, AP4M1, CD101, GNPTAB, RAB40A, CCDC88B, AGFG2, FIBP, FAM222A, SDCCAG8,
C1orf52, IL17F, TACR1, FPR2, ZNF70, CLDN7, STK31, EFS, TXNIP, CCDC74B, CCDC38, IFIT2, SAMHD1, UBQLNL, ZNF625, ZC3HAV1L, KHDRBS2, NIPAL3, SCGB1D1, PPEF2, C21orf58, TRIM50, KLHL14, ALPI, PTGER3,
MYH7, ANKRD22, TMEM270, ATRAID, DMRTB1, GPR158, HPGD, ANKRD13D, OR4D6, TFF1, LRRC8E, MSH2, NBN, LYPD6B, NKX2-3, HDAC11, OTOF, ZFP62, CENPU, MCRIP1, GPR176, SYT12, SP5, EXD3, SACK1C,
SLC44A3, ASB18, IDH1, GNG3, C5orf34, SRMS, EPHA8, DDX17, ARID4B, NINJ2, CWF19L1, CAPN7, MTFR2, TFF3, TFCP2L1, BTBD18, OR4C11, PADI3, VPS37B, TMEM150C, ADCY10, MDH1B, FCAMR, ABHD15, POM121L2,
BHLHE23, CCDC24, TNC, MARF1, TTC38, CHRNA2, WBP4, AKNA, PPARGC1B, STAT1, ADGRE3, KRT25, RSBN1L, TAF9B, SERINC4, ARLN, PLEKHN1, PLEKHH3, DNAJC5B, SNX7, B3GAT2, PXDN, REG3A, WNT11, FGFR1,
CALML4, FADS3, TIAL1, SYT5, NDST1, PPIB, NUDT2, LRRC42, MELK, CACNA1H, MPG, SIRPB2, KCND1, IMPDH1, PDZD7, UBXN2B, C3orf52, TRPV6, MUC17, MON2, TSNAXIP1, LHCGR, PTPN3, DNAJB7, PDIA3,
EGFL8, GATD3, LRRC45, ACVR1B, FAM162B, NRG1, PTPN18, CORO1C, HDAC7, TF, CCDC144A, C1QTNF5, SLC52A1, BPIFB6, AMIGO2, BBS9, TMEM94, CD274, ITM2A, WDR72, HIKESHI, OR7D2, ELN, MYO15A, USP13,
TMEM151A, SALL3, EEF1D, C6orf15, RNF166, PCDHAC1, KCNE5, NSD1, DBNDD1, LINGO3, ZNF511, MEI1, ZNF653, PTTG2, GNAT3, WRAP53, TATDN2, NTS, GAS2L2, CKAP2, CDC42EP2, GIGYF1, SIT1, VN1R2, MYL4,
TTC33, ADAMTS12, NHEJ1, MUC6, BNIPL, BCL9, ONECUT2, KCNJ4, IGDCC4, H2BC18, ZC3H12B, CYP8B1, SLC2A10, IHH, SLC6A7, SLX4IP, ELOVL4, COL4A1, PDP1, TEX35, TRAPPC12, C17orf78, FGD1, RAD51B, WNT10A,
GLT1D1, SWI5, CELA3A, MC3R, NFE2, SSX2IP, CLIC4, MICB, L3MBTL2, ZNRD2, PEAK3, POLN, GDE1, OSER1, BAD, METTL9, KCNN3, RHOT1, SLC1A6, MAST1, EOLA2, MOG, TEX11, USP1, SNX1,
ZNF77, TOP1MT, SLC25A20, NRXN1, H3C10, ATAD2, GNRH2, AARSD1, MYOF, CHURC1, SEMA3G, TEX29, FBXL18, TRIM14, CACNA1S, PPIF, RALGAPA1, ATMIN, CCNP, FOLH1, FRAT2, LARP7, PRELP, ARMC12, METTL8,
PGAM4, BICD2, CHMP1A, H2BC7, C19orf25, LRP4, ZNF805, MDK, LAMA3, FAM110C, DYTN, TAFA3, OR7E24, RPH3AL, CUX2, MYOT, EPSTI1, CREBBP, DRC3, VWA2, YBX2, TFB1M, MRPL51, MYO5B, WNT1,
OLFM3, KLF11, TBX6, DCAF4L1, ABRAXAS1, LYSMD3, XRCC4, JAK1, FBXL2, SQOR, KCNS1, KRT39, CEP135, ZDHHC19, SLC38A10, APOLD1, APLP1, CDH16, ABI3BP, PACS1, DLGAP3, CD40LG, BMF, PIF1, PARN,
PCNX3, CABP1, A3GALT2, AUH, CXorf65, MAPKBP1, MRPL11, NCR1, AVPR1B, EXT2, IGFBP1, FXYD3, QKI, POFUT3, DTWD2, TWF1, SNAP25, ZNF506, PITRM1, IQCF6, ALG10B, RTP5, MTCH1, TSBP1, BCL2L15,
ESCO2, XYLT2, RCC2, ZNF396, NOXA1, PCDHB4, FAM149B1, RAB38, GEN1, CDIN1, TAP2, CBLN3, CIBAR2, WSCD2, FAM221A, PRRC1, S100A11, MMADHC, PALMD, CASP1, SIX6, GADL1, TPGS1, VGF, TEKT4,
KMT5B, MARK1, RRP36, KLHL11, DSTN, USP19, KLHL17, AP5B1, COL8A2, C14orf119, COL20A1, SIM1, TNFRSF10A, TMEM51, CST6, TSPAN3, RDH11, SLC5A12, TAB3, NPR3, MCPH1, AADAT, IQCJ, DMRT2, PGR,
TEX13B, H2AC8, OR5B2, DRAP1, KRT15, GNA15, DIO1, PRPH2, SPCS1, JUN, SAXO5, ATP5MJ, TPCN2, TRIM54, SLC30A7, ZFP1, GLCE, AGL, PCLAF, CRACDL, LRRC46, ZSCAN16, AGAP9, ASS1, OLFML3,
EEF1A2, SPECC1L, ATAD5, CELF6, ALOX5AP, EPS15, FAM171A2, ADISSP, PANX1, ZFP36L2, BTBD9, LEMD2

Gene set: MERO82
Pleural Mesothelioma, Epithelioid Type cell line (Cancer Dependency Map)
Link: https://depmap.org/portal/cell_line/ACH-001559
